sterol transfer activity
Candida albicans SC5314, Gene Ontology annotations

Removes a sterol from a membrane or a monolayer lipid particle, transports it through the aqueous phase while protected in a hydrophobic pocket, and brings it to an acceptor membrane or lipid particle.

Identifier: GO:0120015
Synonyms: sterol carrier activity
Parent terms: is a lipid transfer activity
Aspect: molecular function
Evidence codes: IBA biological aspect of ancestor; IEA electronic annotation

Genes annotated directly (2):
- CAALFM_C600890WA (uncharacterized protein): enables, IEA; IBA
- CAALFM_C107440WA (uncharacterized protein): enables, IBA
